Transcription factor: Gata4 (GATA binding protein 4) (part 5 of 5)
Species: Mus musculus
Database: UniBind robust binding sites
Method: ChIP-seq peaks with a well-placed motif match, within 1000 bases of a transcription start site; from most of the collection's experiments

Genes with a site, most supported first, continued:
Rap2b, Gm37696, B430305J03Rik, Gm37279, Strit1, Plch1, Gm38233, Gm37131, ENSMUSG00000103620, Gm37037, Ccnl1, Gm37305, ENSMUSG00000103641, Gm37330, Mlf1, Gfm1, Lxn, Gm20691, Arl14, Ppm1l, Gm23477, Serpini1, Pdcd10, ENSMUSG00000103181, Gm42476,
Tmem154, Gm38313, ENSMUSG00000077517, Snord73b, Rps3a1, Gm37933, Lrba, Cd1d1, Arhgef11, ENSMUSG00000093230, Lrrc71, Hdgf, ENSMUSG00000097280, Cct3, Tsacc, Smg5, Paqr6, Bglap3, Ssr2, ENSMUSG00000105288, Gm25820, Syt11, ENSMUSG00000078684, Fdps, ENSMUSG00000105204,
ENSMUSG00000105654, Clk2, Thbs3, Slc50a1, Efna1, Efna4, Pygo2, Pmvk, Kcnn3, Ube2q1, 4632404H12Rik, Gm8969, Gm24046, ENSMUSG00000105082, Gm24608, Mir7669, Gm53012, Gm16540, Gm24185, Creb3l4, Npr1, S100a13, S100a1, Gm42674, S100a6,
ENSMUSG00000105819, Prr9, Lce1i, Tchhl1, S100a11, Them4, Tdrkh, ENSMUSG00000097515, Gm42463, Mrpl9, Oaz3, Gm10972, Cgn, Psmd4, Gm22301, Tmod4, Tnfaip8l2, Mir7014, Gm26594, Mrps21, C920021L13Rik, Ca14, Vps45, Gm43554, Otud7b,
Mtmr11, Sv2a, Bola1, H2bc21, H2ac20, H2ac19, ENSMUSG00000106587, ENSMUSG00000093507, Gm42743, Gm20628, H2bc18, Hjv, Rbm8a, 6330549D23Rik, Rnf115, Polr3c, Gm42782, Cd160, Gphr, Gja5, Chd1l, Gm43075, Gm17651, Hsd3b8, Gm9678,
ENSMUSG00000081919, Gm12431, Gm43121, ENSMUSG00000053957, ENSMUSG00000106227, Vtcn1, Gm43467, Gm43134, Slc22a15, Tspan2, Gm42681, ENSMUSG00000089075, Gm15986, Dclre1b, Ap4b1, Gm43064, Ptpn22, ENSMUSG00000106371, ENSMUSG00000088016, Lrig2, ENSMUSG00000105659, ENSMUSG00000084653, Gm43581, Gm29572, Ppm1j,
Mov10, St7l, Capza1, ENSMUSG00000105355, ENSMUSG00000000562, Gm53046, Chil4, Dennd2d, 2010016I18Rik, A630076J17Rik, Strip1, ENSMUSG00000078604, Csf1, Gstm7, Gm43746, ENSMUSG00000087357, Gm12499, Gnat2, ENSMUSG00000088185, Taf13, Gpsm2, Stxbp3, Slc25a24, Gm13865, Ntng1,
Prmt6, Rnpc3, Olfm3, ENSMUSG00000105729, Rtca, Agl, 1700061I17Rik, Gm43300, ENSMUSG00000104902, Slc44a3, A530020G20Rik, Gm43608, Gm43607, Abcd3, Abca4, Gclm, Gm4610, Ndst3, Camk2d, Gm43011, Gm43009, Gm16958, Neurog2, Gm43654, ENSMUSG00000106437,
Gm28543, ENSMUSG00000092701, Cfi, Sec24b, Gm43522, ENSMUSG00000106095, ENSMUSG00000106268, Cyp2u1, ENSMUSG00000097761, Sgms2, Aimp1, Tbck, Gm22322, Tet2, Gm42567, Cxxc4, Bdh2, ENSMUSG00000104710, Gm18330, ENSMUSG00000106439, Gm4861, ENSMUSG00000080330, Ddit4l, Mir6380, Gm19708,
Gm5105, Adh7, 0610031O16Rik, Gm16559, Gm43724, Gm43723, 4930425O10Rik, Gm43678, Bmpr1b, Pdlim5, Gbp5, Gm43646, 9530052C20Rik, Gm38006, Gm42708, Gm43445, ENSMUSG00000104903, Clca4b, ENSMUSG00000106361, ENSMUSG00000105619, Bcl10, 2410004B18Rik, Gm10636, Gm10288, Gm43572,
Adgrl4, Ptgfr, Fubp1, Gm43185, Gm43858, Gm43859, Ak5, Gm42540, AI606473, Lhx8, Gm26456, Fpgt, Gm43314, Srsf11, Lrrc40, Gm43362, Depdc1a, Wls, Gm43307, Rps20, Gm24016, Chchd7, Penk, ENSMUSG00000085996, Cyp7a1,
ENSMUSG00000085295, Sdcbp, Nsmaf, ENSMUSG00000086052, Ca8, Rab2a, Chd7, Trp53inp1, Rad54b, Gm11837, Necab1, ENSMUSG00000086071, Atp6v0d2, Ttpa, Ggh, Usp45, Coq3, ENSMUSG00000046219, Gm11906, Manea, Gm11902, Epha7, ENSMUSG00000087049, Bach2os, Spaca1,
Akirin2, Slc35a1, Smim8, Rigi, Tmem215, Nol6, Gm26049, Ubap1, Kif24, Nudt2, Rpp25l, Ccl27a, ENSMUSG00000096974, Ccdc107, ENSMUSG00000092675, Spag8, Or13c7b, Gm12503, ENSMUSG00000086205, Polr1e, Gm12408, ENSMUSG00000083685, Aldh1b1, Igfbpl1, Trmo,
Trim14, Gm16731, Tbc1d2, Tex10, Acnat1, Zfp189, Mrpl50, Aldob, Or13c3, Fktn, Gm12478, Gm29067, ENSMUSG00000084404, Gm12506, ENSMUSG00000085020, Gm12530, ENSMUSG00000085654, Gm26138, Txn1, Or2k2, Ptgr1, Gng10, Gm12593, Shoc1, Hsdl2,
ENSMUSG00000073843, ENSMUSG00000081053, Wdr31, Bspry, ENSMUSG00000086139, Orm1, Rpl17-ps4, Gm11233, Gm11760, Dmac1, Lurap1l, ENSMUSG00000084595, Gm11266, Gm24884, ENSMUSG00000087592, Snapc3, ENSMUSG00000086413, Sh3gl2, Adamtsl1, Acer2, Gm12645, Mir31, Mtap, Gm12607, Gm12610,
Gm12608, Gm12638, ENSMUSG00000085931, Ift74, ENSMUSG00000052767, Fggy, Cyp2j15-ps, Nfia, 0610025J13Rik, ENSMUSG00000094456, Gm12846, Usp1, Gm12705, Gm12681, Alg6, Pgm1, Ror1, Ube2uos, Gm12700, Gm24468, Jak1, Gm12798, Leprot, C130073F10Rik, Usp24,
Acot11, Lrrc42, Ift25, ENSMUSG00000082279, Gm12869, Gm12899, 3110021N24Rik, Rab3b, 8030443G20Rik, Nrdc, Mir761, Gm28864, Cyp4b1-ps2, Cyp4b1, Mknk1, ENSMUSG00000028700, Tspan1, Ccdc17, C530005A16Rik, Gm25137, Prdx1, ENSMUSG00000086417, Hectd3, ENSMUSG00000070834, Dph2,
Artn, St3gal3, Ptprf, Hyi, Med8, Szt2, Svbp, Tmem269, Ppih, Ppcs, Zmynd12, Gm12955, Gm24678, Exo5, Gm23540, ENSMUSG00000083494, Hpcal4, Bmp8a, ENSMUSG00000087307, Rhbdl2, Utp11, Inpp5b, Mtf1, Csf3r, Mrps15,
Oscp1, Gm25323, Map7d1, Trappc3, Ago1, Clspn, 5730409E04Rik, Zmym6, Gjb3, A3galt2, Zfp362, Gm12968, S100pbp, Yars1, ENSMUSG00000087575, Sync, Hdac1, Lck, Txlna, ENSMUSG00000073753, Adgrb2, Nkain1, Snord85, ENSMUSG00000093793, Tmem200b,
Gm12992, ENSMUSG00000084105, Gmeb1, Taf12, ENSMUSG00000080615, Trnau1ap, Gm17300, Dnajc8, Eya3, Smpdl3b, Fgr, ENSMUSG00000089298, Wasf2, Sytl1, ENSMUSG00000086850, Gpatch3, Zdhhc18, Rps6ka1, Lin28a, Gm13061, Extl1, Stmn1, ENSMUSG00000092812, Aunip, Maco1,
Tmem50a, Clic4, ENSMUSG00000085002, Cnr2, Fuca1, Pithd1, Eloa, ENSMUSG00000059291, Id3, Zfp46, Ephb2, ENSMUSG00000089199, Ldlrad2, Ece1, Fam43b, Ubxn10, Gm25280, ENSMUSG00000094359, Mir7020, Rcc2, Padi4, ENSMUSG00000103366, Hspb7, Tmem51, Tmem51os1,
Gm13062, Pdpn, ENSMUSG00000028590, Dhrs3, ENSMUSG00000087207, Zfp933, Mfn2, Plod1, Mthfr, ENSMUSG00000094320, Gm13206, Tardbp, Casz1, Ube4bos2, Clstn1, Tmem201, Gm13067, Gm13091, Errfi1, 1700045H11Rik, Tnfrsf9, Zbtb48, ENSMUSG00000098385, Gm13096, Rnf207,
ENSMUSG00000090057, A430005L14Rik, Wrap73, Pank4, Rer1, Morn1, Gnb1, Sdf4, B3galt6, Tnfrsf4, Mir200a, Perm1, ENSMUSG00000104950, Wdr46-ps, ENSMUSG00000105864, Cldn12, Gtpbp10, Fam237b, Steap2, Gm15730, Sri, Dbf4, Slc25a40, Abcb1b, Gm5106,
ENSMUSG00000114430, ENSMUSG00000085352, Cacna2d1, Gm43490, Speer4f1, Sema3c, Gm43032, Ptpn12, Gm22490, Fam185a, Ccdc146, Lrrc17, Kmt2e, 5031425E22Rik, ENSMUSG00000096832, Gm55895, Snhg26, ENSMUSG00000086729, Asic3, Asb10, Chpf2, 1700022A21Rik, Gm26648, Crygn, ENSMUSG00000089475,
Rheb, 2900005J15Rik, Gm43141, Actr3b, ENSMUSG00000090671, Dpp6, En2, Rbm33, ENSMUSG00000085099, Gm9899, Slc35f6, Mir5625, Dpysl5, ENSMUSG00000106229, Gm43808, Emilin1, Preb, Slc5a6, Atraid, Gm9924, Gm9970, Fndc4, Gpn1, ENSMUSG00000107142, AI839979,
Mir3473e, Gm43811, Gm17130, Yes1, Gm43852, Pisd, Ywhah, Spon2, Ctbp1, Uvssa, ENSMUSG00000097271, Nelfa, Gm42849, Mxd4, Fam193a, Gm42867, Hgfac, Gm15650, Afap1, Mrfap1, Man2b2, Nsg1, Hs3st1, Gm23022, Nkx3-2,
Gm43020, Gm43023, Gm42555, Fbxl5, Gm16014, Gm42966, ENSMUSG00000105136, Slit2, Gm7988, Gm43606, Gm42617, 9230114K14Rik, Anapc4, Rbpj, ENSMUSG00000083902, Gm23015, Gm43715, Gm42639, Gm42976, Pgcka1, Tbc1d1, Gm15823, Gm43837, Gm3716, Tmem156,
Klb, Lias, Rpl9, Ugdh, Ube2k, Pds5a, N4bp2, ENSMUSG00000106978, 9130230L23Rik, Gm43775, Gm26725, Gm43794, Gm43795, Gm43281, Phox2b, ENSMUSG00000085363, Atp8a1, Gm5108, Guf1, ENSMUSG00000107291, Gm43717, 1700071G01Rik, ENSMUSG00000107272, Dcun1d4, 1700019F05Rik,
ENSMUSG00000106735, Gm15982, Fip1l1, ENSMUSG00000085657, Chic2, Pdgfra, ENSMUSG00000107061, ENSMUSG00000089481, ENSMUSG00000072852, Rest, Gm42761, Tecrl, Gm24524, ENSMUSG00000105309, Ugt2b34, Ugt2b35, Ugt2b36, Gm21049, Slc4a4, Gc, Cox18, Gm9958, Albfm1, Rassf6, Cxcl1,
Cxcl2, ENSMUSG00000096726, Cdkl2, ENSMUSG00000088949, Uso1, Gm43040, Gm23031, Cxcl9, Ccdc158, ENSMUSG00000094471, Mrpl1, Gm42604, Anxa3, Gm42603, Gm43147, Gm43144, Gm42759, Prdm8, Prkg2, Gm35172, ENSMUSG00000090006, Hnrnpdl, ENSMUSG00000089491, Sec31a, Gm42690,
Gm36793, Gm43272, Mapk10, 1700021F02Rik, ENSMUSG00000104684, Ptpn13, Aff1, Hsd17b13, Nudt9, Gm43545, Mir5619, Gbp9, Gbp8, Gbp4, Gbp10, ENSMUSG00000106438, Rps15a-ps5, ENSMUSG00000105129, Zfp644, Gm28039, Ephx4, Gm42902, 1700028K03Rik, Gm43592, Snord21,
Gm22270, Gm26387, Ccdc18, Gm43083, Slc26a1, Gm15446, Zfp932, ENSMUSG00000097863, ENSMUSG00000090963, Zfp605, ENSMUSG00000081865, Chfr, Pole, Pxmp2, P2rx2, Fbrsl1, Galnt9, Gm42778, Gm42780, Pitpnb, ENSMUSG00000099219, Gm27680, C130026L21Rik, Gm16019, Cryba4,
Gm43246, ENSMUSG00000106191, Cmklr1, 1700069L16Rik, Gm43336, Gm42797, Alkbh2, Acacb, Tchp, Pop5, Dynll1, ENSMUSG00000086368, Srsf9, A930005G22Rik, Bicdl1, ENSMUSG00000086945, Suds3, ENSMUSG00000086047, Gm3786, BC051077, ENSMUSG00000082365, Gm43342, ENSMUSG00000107063, Rbm19, Sdsl,
Plbd2, Oas1c, Oas1b, Gm42656, Rpl6, Gm26205, Trafd1, Gm42020, Naa25, Gm43420, Acad12, Acad10, Brap, Atxn2, Ccdc63, Ppp1cc, Gm15842, Arpc3, Gm43361, Atp2a2, Gm43301, Ift81, P2rx7, Gm10064, Anapc5,
Kdm2b, Tmem120b, AI480526, 4932422M17Rik, Setd1b, Hpd, ENSMUSG00000094664, Mlxip, Gm15747, Gm42907, Gm37939, Gm43661, Abcb9, Pitpnm2os2, Pitpnm2os1, Cdk2ap1, Ddx55, Gtf2h3, Eif2b1, Atp6v0a2, Gm10382, Dhx37, Ran, Septin14, Nipsnap2,
Gm42790, Phkg1, Chchd2, Chchd2l2, Gm43165, Galnt17, Auts2, Gm42995, Gtf2ird2, Gm43481, Clip2, Mir7228, Eif4h, Stx1a, Gm25492, Mlxipl, Bcl7b, ENSMUSG00000094372, Upk3bl, Orai2, Mir721, ENSMUSG00000106190, Ephb4, Actl6b, Pcolce,
ENSMUSG00000081228, Sp110-ps2, Nyap1, Spacdr, Pilra, Cyp3a13, Zscan21, Zfp113, Gm38232, Fam20c, Adap1, Cox19, Zfand2a, Ints1, Mafk, Gm43704, Iqce, Brat1, Sdk1, ENSMUSG00000085540, ENSMUSG00000097559, Rnf216, Zfp316, Kdelr2, Gm20635,
Gm42502, Usp42, Gm42503, Bhlha15, Tecpr1, Gm43267, Pdap1, Bud31, Atp5mf, ENSMUSG00000104895, Gm8458, Pdx1, ENSMUSG00000107079, ENSMUSG00000106899, ENSMUSG00000108207, Gm42788, Gm43332, Gm24105, ENSMUSG00000105790, Gm43150, Gm21221, Gm43452, Gm42531, Gm43598, Kl,
ENSMUSG00000097321, ENSMUSG00000054622, Gm42906, Rfc3, Gm43129, Gm42642, Gm43197, Tfpi2, Gm44055, Gm44432, Sgce, Peg10, Ppp1r9a, Gm44424, Gm27018, ENSMUSG00000097669, Gm20617, Sem1, Sdhaf3, Gm26774, Gm27190, ENSMUSG00000099178, Asns, Rnps1-ps, Col28a1,
Rpa3, Umad1, Gm45062, A430035B10Rik, Smim30, 1110019D14Rik, Gm36406, Gm4876, Cav1, ENSMUSG00000098567, ENSMUSG00000098767, ENSMUSG00000098874, Asz1, Lsm8, ENSMUSG00000106874, Gm42583, Tspan12, Gm30270, Wnt16, Wasl, Pot1a, Gm42549, Prrt4, Impdh1, Calu,
Tnpo3, Strip2, Gm24536, Smkr-ps, Nrf1, 1700012C14Rik, Tmem209, Ssmem1, Cep41, Copg2, ENSMUSG00000085321, Gm27019, Gm37728, 2210408F21Rik, Mkln1, Mkln1os, Podxl, Gm6117, ENSMUSG00000086675, Gm43164, Akr1b8, ENSMUSG00000060411, Tmem140, Gm23435, 1700065J11Rik,
Chrm2, 9330158H04Rik, Ptn, Zc3hav1, Hipk2, Parp12, 4930599N23Rik, Gm25402, Ndufb2, Gm16272, ENSMUSG00000091313, Braf, Mrps33, Agk, Gm38294, Trbv12-2, Trbv14, Gstk1, Clcn1, Gm44470, Or2r11, Or2r3, Tcaf3, Gm20730, Arhgef5,
Gm44731, Nobox, Cul1, ENSMUSG00000052241, Pdia4, Zfp746, Zfp775, Tmem176a, Tmem176b, Aoc1l1, ENSMUSG00000107727, Igf2bp3, Tra2a, Ccdc126, Osbpl3, ENSMUSG00000085412, Rps19-ps14, Hoxa1, ENSMUSG00000085696, Hoxa9, Mir196b, Gm24355, Gm15573, Gm4872, Creb5,
9130019P16Rik, Ggct, Gars1, Gm34358, Inmt, Mindy4, Ppp1r17, Pde1c, Lsm5, Fkbp9, BB365896, Gm45060, Gprin3, Ccser1, ENSMUSG00000097924, Smarcad1, Gm36816, Gm25260, Gm42889, Igkv11-125, ENSMUSG00000091800, Igkv1-35, Igkv8-28, Gm23346, Thnsl2,
Reep1, Gm44769, Snord94, Gm29438, Retsat, Elmod3, ENSMUSG00000072999, ENSMUSG00000107610, Tmsb10, Suclg1, Tacr1, Hk2, Gm45145, Loxl3, Dok1, Mrpl53, ENSMUSG00000087578, Mthfd2, Gm43890, Mob1a, Dguok, Gm33024, Cyp26b1, Spr-ps1, Sfxn5,
Tprkb, Nat8f1, Gm7542, ENSMUSG00000101655, Gm44386, Asprv1, Gmcl1, Gm44036, Gm44152, Gkn3, Bmp10, Prokr1, Gm44423, Gm44187, Gm43937, Gm44204, Gm44207, Gm43903, Cfap100, Gm45901, ENSMUSG00000089781, Tmem43, Chchd4, Xpc, Mrps25,
Gm43997, Gm26011, Arl6ip5, ENSMUSG00000088699, Gm20696, Eif4e3, ENSMUSG00000107558, Gm44045, Gm44108, Shq1, Gm44439, Gm38167, Lmcd1, Oxtr, Srgap3, Gm44081, Thumpd3, Gm43868, Mtmr14, Ttll3, Gm43928, Creld1, Gm44232, Tatdn2, Gm26982,
ENSMUSG00000089134, Pparg, Gm44079, Tsen2, Raf1, ENSMUSG00000107994, Tmem40, Efcab12, H1f8, Washc2, 9530062K07Rik, Zfand4, Gm44103, Tmem72, ENSMUSG00000107434, Gm45083, Zfp637, ENSMUSG00000042087, ENSMUSG00000107791, Zfp9, Ankrd26, Fbxl14, Erc1, Wnk1, Ccdc77,
Gm24592, Tuba8, Gm15856, Gm44148, Phc1, Rps27a-ps3, Mfap5, Gdf3, Foxj2, 1700027F06Rik, ENSMUSG00000107552, C1ra, C1s1, Lrrc23, Chd4, Mrpl51, Ncapd2, Plekhg6, Ntf3, ENSMUSG00000107368, Gm17808, 9330179D12Rik, Ccnd2, ENSMUSG00000106843, Gm43633,
Cracr2a, ENSMUSG00000107060, Gm18609, Tead4, Tulp3, Pzp2, ENSMUSG00000079295, Clec2d, ENSMUSG00000098268, 2310001H17Rik, Clec1a, Styk1, ENSMUSG00000108263, Gm44448, Mansc1, Lockd, Gm36582, Emp1, H4c16, Gm43969, Ptpro, ENSMUSG00000108147, Gm43958, Ldhb, Gm7457,
C2cd5, ENSMUSG00000087302, ENSMUSG00000086731, Etfrf1, Dnai7, Kras, Gm15706, ENSMUSG00000087277, Gm44428, ENSMUSG00000087204, Gm25373, Gm44086, Fgfr1op2, Tm7sf3, Klhl42, ENSMUSG00000086019, ENSMUSG00000085355, Gm25539, Gm23462, Gm15780, Amn1, Resf1, Ndufa3, Oscar, Leng9,
Rdh13, Eps8l1, Gm15494, Ptprh, Tmem86b, Zfp865, Gm45069, ENSMUSG00000109080, Zfp582, Gm16306, Smim17, Mir3099, Zfp772, Zik1, Zfp329, Sult2a3, Sult2a8, Sult2a7, Napa, Gm45409, Zc3h4, Gm24708, Ceacam-ps1, Slc1a5, Gng8,
ENSMUSG00000108671, Calm3, Pnma8b, Nanos2, Irf2bp1, Sympk, Dmpk, Six5, Meiosin, ENSMUSG00000108854, Ppp1r13l, Ercc2, Gm26852, Klc3, A930016O22Rik, Exoc3l2, Trappc6a, Bloc1s3, Zfp296, Clasrp, Apoc2, Apoc4, Apoc2l, Lncob1, Rpl7a-ps8,
ENSMUSG00000088354, Atp1a3, Cic, Megf8, Ceacam1, Hnrnpul1, Axl, Cyp2s1, Gm46015, ENSMUSG00000108487, Cyp2a22, Cyp2a12, Gm50480, Cyp2f2, Gm44924, Sptbn4, Blvrb, Sertad3, Prx, ENSMUSG00000087371, Pld3, 2310022A10Rik, ENSMUSG00000109143, Zfp780b, Psmc4,
Timm50, Supt5, Paf1, Med29, Fbxo17, Map4k1, Eif3k, 2200002D01Rik, Zfp790, Zfp383, ENSMUSG00000083669, Zfp568, Zfp14, Zfp82, Gm44872, Gm26920, Zfp566, ENSMUSG00000093495, Gm44600, Tbcb, Polr2i, Prodh2, Lin37, Upk1a, Etv2,
Gapdhs, Hamp2, Hamp, Fxyd1, Scn1b, Gramd1a, Gm12758, ENSMUSG00000086526, Gm12774, Gm12781, Gm12756, Gm44636, ENSMUSG00000099715, Gm30684, Ccne1, ENSMUSG00000108332, Zfp939, ENSMUSG00000046372, Zfp619, Zfp715, Lim2, Gm44816, Gm44707, 1700028J19Rik, 2410002F23Rik,
Gm28496, Syt3, Josd2, Pold1, Kcnc3, ENSMUSG00000109491, Myh14, Vrk3, Zfp473, Fuz, Ap2a1, Rps11, ENSMUSG00000065628, Snord35a, Snord34, Mir5121, Pih1d1, Aldh16a1, Tead2, Lin7b, Dhdh, Hsd17b14, 0610005C13Rik, ENSMUSG00000109632, Fut2b,
ENSMUSG00000109602, Kcnj14, Kdelr1, Abcc6, Tph1, Saal1, Mrgpra6, ENSMUSG00000077110, ENSMUSG00000109203, Gm44822, Gas2, Cyfip1, Gm44560, E030018B13Rik, Klf13, Gm45054, Gm45212, Apba2, Gm18988, Gm10974, Gm44753, Asb7, Lins1, Adamts17, Ttc23,
Gm39027, Pgpep1l, ENSMUSG00000108828, Gm38584, Gm29683, ENSMUSG00000109028, Gm44688, ENSMUSG00000108427, Gm37620, Gm30075, Gm44553, Gm44738, Klhl25, Gm44639, ENSMUSG00000089453, Mir9-3, Arpin, Cib1, Gdpgp1, Prc1, Unc45a, Crtc3, Ndufs6b, Rps17, 2900076A07Rik,
Stard5, Gm16638, Gm45838, Il16, Gm39043, Mesd, Gm49493, Zfand6, 2610206C17Rik, Or14a258, Ctsc, Gm25345, Rab38, Tmem135, Gm44995, Prss23, Eed, ENSMUSG00000062235, Picalm, Gm45223, Gm45221, Crebzf, Dlg2, 4930567K12Rik, Gm45201,
Gm45199, Fam181b, ENSMUSG00000054061, Gm15416, Gm44633, Kctd14, Ints4, Aamdc, Clns1a, Rsf1os2, Pak1, Gm44590, Acer3, Gm18943, Map6, Gm26705, Gm44914, ENSMUSG00000097974, Gm25409, Slco2b1, Rnf169, Chrdl2, Kcne3, Gm45209, Gm3200,
Stard10, Gm45548, Mir139, Lamtor1, Tomt, Art1, Pgap2, Rhog, Gm45527, Gm45688, Or51ac3, Gm24846, Gm15133, ENSMUSG00000098399, Gm45471, Trim30d, Gm5901, Cavin3, Gm45667, Trim3, Dnhd1, ENSMUSG00000081911, Tpp1, Ppfibp2, Or10ab5,
Nlrp10, Eif3f, ENSMUSG00000094199, Ric3, Lmo1, Trim66, Ascl3, Scube2, Dennd5a, Tmem41b, Gm25636, Zfp143, ENSMUSG00000073867, Gm45819, Swap70, Gm45515, ENSMUSG00000099803, Gm21123, Dkk3, ENSMUSG00000109968, Insc, Rps15a, Syt17, Coq7, B230311B06Rik,
Tmc5, Knop1, Iqck, Gpr139, Pdilt, Acsm5, Acsm3, Lyrm1, Anks4b, Eef2k, ENSMUSG00000109036, Scnn1g, Cacng3, Slc5a11, 3100003L05Rik, Gm30717, Gsg1l, Xpo6, Gm44703, Gm45141, Cd19, Atxn2l, Gm24596, Nupr1, Sult1a1,
ENSMUSG00000082922, Gm57854, Sez6l2, Asphd1, Maz, ENSMUSG00000108617, ENSMUSG00000088660, Dctpp1, Sephs2, Gm44729, Zfp747l1, Rnf40, Cfap119, Setd1a, ENSMUSG00000108479, Bckdk, Pycard, Gm45205, ENSMUSG00000108696, ENSMUSG00000108729, Cox6a2, Tial1, Gm32816, ENSMUSG00000108626, Plpp4,
Plekha1, 2310057M21Rik, Hmx2, Bub3, Cpxm2, Gm15677, Gm44891, Gm45501, Gm15718, D7Ertd443e, Gm36849, ENSMUSG00000087869, Mgmt, Ppp2r2d, Mapk1ip1, Bnip3, Gm9358, Spef1l, Mtg1, Or13s1-ps1, Cyp2e1, Urah, Cox8b, Nlrp6, Ifitm3,
Gm45299, Rnh1, Hras, Lrrc56, Irf7, Cdhr5, B230206H07Rik, Gatd1, Rplp2, Snora52, Pnpla2, Cracr2b, Polr2l, Chid1, Tollip, Brsk2, ENSMUSG00000109958, Krtap5-1, Krtap5-4, Ctsd, Lsp1, Tnnt3, Tspan32, Tssc4, Kcnq1,
Cdkn1c, Gm23297, Tnfrsf23, Dhcr7, Gm44930, Gm44929, Fgf3, Fgf4, Ccnd1, Gm16180, Pex11g, Saxo5, Rps23rg1, Snapc2, Ctxn1, Gm45117, Gm44784, Gm32540, Irs2, Gm45592, Arhgef7, Atp11a, Gm15350, F7, F10,
Cul4a, Pcid2, Adprhl1, ENSMUSG00000110278, Upf3a, Champ1, Erich1, ENSMUSG00000074461, ENSMUSG00000090334, 2610005L07Rik, Atp7b, Alg11, Nek3, Mrps31, Dkk4, Gm15816, Gpat4, Gins4, Zmat4, Gm45164, Gm30692, Gm26714, Gm39147, Plpp5, Ash2l,
Kcnu1, Gm45411, Zfp703, ENSMUSG00000109603, ENSMUSG00000091154, Brf2, ENSMUSG00000109953, Pofut3, Gm5117, Nrg1, Wrn, Purg, Gsr, Rbpms, Gm45817, Mboat4, Saraf, ENSMUSG00000080434, Gm45349, Gm8268, ENSMUSG00000109773, Mfhas1, Trmt9b, ENSMUSG00000110236, Msr1,
Micu3, Mir7666, Slc7a2, Fgl1, Triml2, Fat1, ENSMUSG00000110409, AY512931, Gm6329, Gm45458, ENSMUSG00000084954, Ankrd37, Cfap97, Gm45253, Cenpu, Gm45479, 1700061N14Rik, Tenm3, Gm17911, Aga, Hdnr, ENSMUSG00000109899, ENSMUSG00000109930, ENSMUSG00000109797, Nek1,
Gm45483, 1700001D01Rik, Gm7432, Ddx60, Gm45418, ENSMUSG00000109879, Gm39185, ENSMUSG00000087266, Zfp781a, Gm10033, Gmip, Tm6sf2, Armc6, Sugp2, Klhl26, Crlf1, ENSMUSG00000080058, Mpv17l2, Ushbp1, Babam1, Mrpl34, Tmem221, Slc27a1, Unc13a, Zfp961,
Or2z8, Or2z9, Rab8a, Gm16091, ENSMUSG00000083922, Cherp, F2rl3, ENSMUSG00000089447, Isx, Hmox1, Rasd2, Gm45406, ENSMUSG00000110410, Gm45286, Pou4f2, Gm47209, Lsm6, Smad1, Gm8079, Anapc10, Abce1, ENSMUSG00000086912, Gm45872, ENSMUSG00000109587, Gm9725,
Il15, ENSMUSG00000110580, Gm18001, Adgre5, Palm3, Il27ra, Rln3, Podnl1, Gm26887, Junb, Trir, A230103J11Rik, Man2b1, Zfp791, ENSMUSG00000110386, Cks1brt, 1700051O22Rik, Gpt2, Dnaja2, Itfg1, Phkb, Siah1a, ENSMUSG00000074178, Gm27168, Cbln1,
Gm2694, Zfp423, Adcy7, Gm45496, Cyld, Sall1, Gm6658, Gm45427, ENSMUSG00000090778, ENSMUSG00000110216, Gm36670, Gm28516, Crnde, Ces1e, Ces1g, ENSMUSG00000110534, ENSMUSG00000093005, Mt2, ENSMUSG00000110524, Gm15889, Psme3ip1, Rspry1, ENSMUSG00000110708, Ccl17, Ciapin1,
Coq9, Ccdc102a, Kifc3, Mmp15, Cfap20, Gm45702, ENSMUSG00000110489, ENSMUSG00000086842, Gm45277, Cdh5, Gm45731, Gm22148, Terb1, Nae1, Ca7, Rrad, Gm33023, Ciao2b, Ces2a, Ces2g, Ces3a, Tradd, Fbxl8, Tmem208, Fbxl9,
Tppp3, Tsnaxip1, Ranbp10, Lcat, Dus2, Ddx28, Esrp2, 1810019D21Rik, ENSMUSG00000054069, Cdh3, Terf2, Mir7075, Gm38042, ENSMUSG00000080396, Gm22193, Gm53030, Rfwd3, Mlkl, Gm24793, Znrf1, Bcar1, Kars1, Terf2ip, Adamts18, Maf,
Cdyl2, Cmc2, Cenpn, Bco1, Cmip, Hsd17b2, Cdh13, Hsdl1, Kcng4, ENSMUSG00000110453, Klhl36, Gm15898, Gm38379, 6430548M08Rik, ENSMUSG00000080549, Foxf1, Foxl1, 1700018B08Rik, Gm27045, Fbxo31, Gm45833, Mir7237, Snai3, Gm10612, Cbfa2t3,
A530010L16Rik, Gm45893, Ankrd11, ENSMUSG00000065915, Rpl13, ENSMUSG00000064450, Chmp1a, Spata33, Cdk10, Tcf25, Dbndd1, ENSMUSG00000089745, ENSMUSG00000090118, Fsaf1, Gnpat, Sprtn, Exoc8, Egln1, Ntpcr, Coa6, Tomm20, Gm45746, Gm32856, Alkbh8, Gm5362,
Gucy1a2, Kbtbd3, Aasdhppt, Gria4, Casp4, Casp12, Gm48640, Ddi1, Mmp10, Mir5618, Jrkl, Mtmr2, Fam76b, Gm16302, Med17, Gm24357, Gm23455, Slc36a4, Naalad2, Zfp26, Zfp266, Pin1, Angptl6, Eif3g, Icam5,
Gm26592, S1pr5, ENSMUSG00000110915, Mir199a-1, Carm1, Smarca4, Spc24, Angptl8, Ccdc159, Tmem205, Acp5, Zfp872, 1810064F22Rik, Gm48478, Zfp810, Rp9, Bbs9, Dpy19l1, Gm47772, Gm48256, Eepd1, Glb1l3, Gm48673, Ntm, ENSMUSG00000097701,
Tmem45b, Gm18820, Gm3756, Ets1, Gm47775, Tirap, Cdon, Acrv1, 1700027I24Rik, Gm49367, Gm48717, Tmem218, Msantd2, Tbrg1, Or8b8, Gm47347, Gm47229, Or10g7, Or10g9b, ENSMUSG00000111504, Hspa8, ENSMUSG00000095118, ENSMUSG00000096263, 1700063D05Rik, Gm48710,
Gm25401, Mir100, Mir125b-1, Gm28119, ENSMUSG00000086360, 4930546K05Rik, Sc5d, Arhgef12, Gm36855, ENSMUSG00000111415, Drc12, Abcg4, Hinfp, Phldb1, Gm47239, Gm24166, Arcn1, Kmt2a, ENSMUSG00000110773, Atp5mg, ENSMUSG00000111082, Gm47596, Sik3, Apoa1, Apoc3,
Gm47528, Zpr1, Gm47544, Bud13, 4930448E22Rik, ENSMUSG00000080401, Nnmt, Tmprss5, Ttc12, Plet1, Il18, Dixdc1, Fdxacb1, Cfap68, Btg4, Pou2af1, Gm47828, Exph5, 4930550C14Rik, Slc35f2, Mir5710, Tspan3, Cplx3, Cyp1a2, Cyp1a1,
Edc3, Ubl7, Loxl1, 4930461G14Rik, Hcn4, Bbs4, Rps11-ps1, Gm33180, Myo9a, Senp8, 2010001M07Rik, Larp6, Gm47923, ENSMUSG00000111180, 4933433G08Rik, Tle3, ENSMUSG00000074256, Gm48193, ENSMUSG00000094201, Gm6257, Lctl, Gm23344, ENSMUSG00000094411, Tipin, Dis3l,
ENSMUSG00000104953, ENSMUSG00000095738, Gm16218, ENSMUSG00000111092, Spg21, Ankdd1a, Plekho2, Pif1, Snx22, Ciao2a, Gm23428, Fbxl22, Aph1c, Gm17098, Tln2, Ice2, Mir3109, Gtf2a2, Fam81a, ENSMUSG00000096160, ENSMUSG00000111631, Lipc, Myzap, Mns1, Gm27231,
Gm36948, 4930509E16Rik, Gm37955, Prtg, Gm44503, Dnaaf4, Ccpg1, Pierce2, Rsl24d1, Gm27211, Gm24141, Arpp19, Bcl2l10, Tmod3, Tmod2, Gm47789, Gm47818, Gm47824, Gm23609, ENSMUSG00000065037, C920006O11Rik, Gsta1, ENSMUSG00000110919, Gsta13, ENSMUSG00000111423,
Gm26377, Eef1a1, Gm47497, Gm46138, Gm47499, ENSMUSG00000099266, Gm35548, Gm22836, Gm27249, Phip, LOC118567674, Gm2087, Lca5, Elovl4, Ttk, Gm29164, Dop1a, Gm37484, Cyb5r4, Gm10634, Mthfsl, Mthfs, Gm38091, Morf4l1, Adamts7,
Tbc1d2b, Gm22717, Plscr1, B430319G15Rik, Dipk2a, ENSMUSG00000110827, Gm38375, Gm37195, Rasa2, Pxylp1, ENSMUSG00000101209, Spsb4, Copb2, ENSMUSG00000051074, Mrps22, Gm28087, Armc8, Nck1, Gm3081, ENSMUSG00000103026, Gm7364, Gm36958, Ryk, ENSMUSG00000084539, Trf,
Inhca, Gm37649, Gm33054, Gm47000, Gm46999, Dnajc13, Mrpl3, Aste1, Nek11, Col6a6, Glyctk, Wdr82, Ppm1m, Twf2, Tmem115, Lsmem2, Gnai2, Slc38a3, Mon1a, Camkv, Gm37974, Gm20661, Rnf123, 4930447F24Rik, Rhoa,
Tcta, Gm37568, Gpx1, Gm37475, Usp19, Wdr6, Gm38163, Nckipsd, Slc26a6, Mir711, ENSMUSG00000025646, Spink8, Smarcc1, Elp6, ENSMUSG00000091102, Setd2, Nradd, Gm35715, Prss50, Rp31-ps19, Gm36251, Pdcd6ip, Clasp2, Ubp1, Ccr4,
ENSMUSG00000097821, Gm7780, Gm27002, ENSMUSG00000111398, Tgfbr2, Gm48038, D730003K21Rik, ENSMUSG00000094677, ENSMUSG00000066270, ENSMUSG00000088713, Oxsr1, Acaa1a, Xylb, Xirp1, Cx3cr1, Myrip, Eif1b, D830035M03Rik, Gm34425, 1700020M21Rik, Gm47092, Gm47097, Sec22c, Klhl40, Gm47108,
Hhatl, Cyp8b1, Gm47117, Gm35454, 9530059O14Rik, Gm35501, Gm47137, Zfp445, ENSMUSG00000111163, Cdcp1, Ccr3, Gm21836, Shroom4, Dgkk, Syp, Plp2, Magix, Slc35a2, Pqbp1, Timm17b, Suv39h1, B630019K06Rik, Xk, Dynlt3, Otc,
Efhc2, Rp2, Gm14884, Rgn, Uba1, ENSMUSG00000118509, Araf, Mir5617, Slc6a14, ENSMUSG00000088701, Wdr44, Dock11, Il13ra1, ENSMUSG00000084616, Akap17b, Gm14541, Nkrf, Gm26099, Zbtb33, Mcts1, Aifm1, Enox2, Firre, Gm7851, Phf6,
Pabir2, Slc9a6, Htatsf1, Snord61, Fgf13, Hapstr2, Fmr1, ENSMUSG00000098736, Aff2, Ids, ENSMUSG00000082083, Vma21, Gabre, Cetn2, Nsdhl, Gm45015, Pnck, Pdzd4, Flna, Emd, Fam50a, Gm15367, Mtcp1, Cmc4, Vbp1,
Pls3, Gk, Zfx, Heph, Hsf3, Ophn1, Pja1, Igbp1, Arr3, Itgb1bp2, Taf1, ENSMUSG00000084142, Hdac8, Chic1, ENSMUSG00000099126, Nexmif, Fgf16, Itm2a, Sh3bgrl, Hdx, ENSMUSG00000087983, Pcdh19, Cstf2, Armcx6, 3632454L22Rik,
Nxf7, Tcp11x2, Morf4l2, BC065397, Gm15009, Tmsb15l, Tmsb15b1, ENSMUSG00000089382, Pwwp3b, Psmd10, Atg4a, Gm15079, Nxt2, Sertm2, Amot, Il13ra2, Pfkfb1, Gm27191, Gm15138, ENSMUSG00000083379, Hsd17b10, Iqsec2, Gpr173, 3010001F23Rik, Gpr143,
Nbdy, ENSMUSG00000109128, Sh3kbp1, Gja6, Cdkl5, Reps2, Txlng, Ap1s2, Siah1b, Vegfd, Piga, Rab9, Tceanc, Gm1720, Prps2, Frmpd4, Gm15261, Gm28921
